Talon cusp
Homo sapiens, Human Phenotype Ontology gene annotations

Talon cusp is an accessory cusp located near the cingulum (the portion of the lingual or palatal aspect of the tooth that forms a convex protuberance at the cervical third of the anatomic crown).

Identifier: HP:0011087
Synonyms: Dens evaginatus; Talon cusps
Parent terms: is a Supernumerary cusp

Genes with this phenotype in their diseases (4):
- CREBBP (CREB binding lysine acetyltransferase): Rubinstein-Taybi syndrome due to CREBBP mutations (OMIM:180849, 1/1); Rubinstein-Taybi syndrome due to CREBBP mutations (ORPHA:353277, frequent); Rubinstein-Taybi syndrome due to 16p13.3 microdeletion (ORPHA:353281, frequent)
- NEK1 (NIMA related kinase 1): Orofaciodigital syndrome type 2 (ORPHA:2751, occasional)
- EP300 (EP300 lysine acetyltransferase): Rubinstein-Taybi syndrome due to EP300 haploinsufficiency (OMIM:613684, 2/10); Rubinstein-Taybi syndrome due to CREBBP mutations (OMIM:180849, 1/1); Rubinstein-Taybi syndrome due to EP300 haploinsufficiency (ORPHA:353284, frequent)
- CHSY1 (chondroitin sulfate synthase 1): temtamy preaxial brachydactyly syndrome (OMIM:605282, 7/10); Temtamy preaxial brachydactyly syndrome (ORPHA:363417, frequent)
